Gene list: Stem Cell Blood Vessel Human
Species: Homo sapiens
Database: Enrichr library CellMarker 2024
Set type: marker genes of a cell type
Resource: http://bio-bigdata.hrbmu.edu.cn/CellMarker/

Genes (9):
- PROM1 (prominin 1)
- THY1 (Thy-1 cell surface antigen)
- CD34 (CD34 molecule)
- KIT (KIT proto-oncogene, receptor tyrosine kinase)
- TNFRSF8 (TNF receptor superfamily member 8)
- PECAM1 (platelet and endothelial cell adhesion molecule 1)
- POU5F1 (POU class 5 homeobox 1)
- SOX2 (SRY-box transcription factor 2)
- TFRC (transferrin receptor)
